# Primitive streak cell, Embryo

Organism: Mus musculus
Source: CellMarker 2.0
Tissue: Embryo
Condition: normal

Marker genes (2):
- Nanog (Nanog homeobox): single-cell sequencing (PMID 27383781)
- Pou5f1 (POU domain, class 5, transcription factor 1): single-cell sequencing (PMID 27383781)

Papers: Resolving early mesoderm diversification through single-cell expression profiling. Nature 2016 (PMID 27383781)
